microRNA set: negative regulation of acute inflammatory response to antigenic stimulus (GO:0002865)
Species: Homo sapiens
Database: miEAA, GO Annotations indirect mature

microRNAs (24):
hsa-miR-1225-3p, hsa-miR-1295b-5p, hsa-miR-184, hsa-miR-18a-5p, hsa-miR-1912-3p, hsa-miR-3194-3p, hsa-miR-3692-5p, hsa-miR-4300, hsa-miR-448, hsa-miR-4749-3p, hsa-miR-4804-5p, hsa-miR-551a, hsa-miR-551b-3p, hsa-miR-558, hsa-miR-5591-5p, hsa-miR-5691, hsa-miR-6071, hsa-miR-6726-5p, hsa-miR-6728-3p, hsa-miR-6769a-3p, hsa-miR-6771-3p, hsa-miR-6805-3p, hsa-miR-920, hsa-miR-93-3p
